NORDIHYDROGUAIARETIC ACID
Homo sapiens, DSigDB

Evidence: PubChem bioassay activity

Targets (20):
- ALDH1A1 (aldehyde dehydrogenase 1 family member A1): Potency 10.0 uM; Potency 28.1838 uM
- AR (androgen receptor): Potency 38.8952 uM; Ratio Potency (uM) 40.4169 uM
- BCL2L1 (BCL2 like 1)
- CYP3A4 (cytochrome P450 family 3 subfamily A member 4): Potency 12.5893 uM
- ESR1 (estrogen receptor 1): Potency 0.0174 uM; IC50 22.1937 uM; Potency 54.941 uM; Ratio Potency (uM) 54.9544 uM
- ESR2 (estrogen receptor 2)
- GFER (growth factor, augmenter of liver regeneration)
- GMNN (geminin DNA replication inhibitor): Potency 0.3663 uM
- GSTO1 (glutathione S-transferase omega 1)
- HPGD (15-hydroxyprostaglandin dehydrogenase): Potency 12.5893 uM; Potency 14.1254 uM
- HSP90AA1 (heat shock protein 90 alpha family class A member 1): IC50 2.6232 uM
- HSPB1 (heat shock protein family B (small) member 1): Ratio Potency (uM) 32.7263 uM
- IL1B (interleukin 1 beta)
- PLA2G7 (phospholipase A2 group VII)
- POLH (DNA polymerase eta): Potency 28.1838 uM
- POLI (DNA polymerase iota): Potency 44.6684 uM
- POLK (DNA polymerase kappa): Potency 0.7943 uM; Potency 0.8913 uM; Potency 10.0 uM
- TDP1 (tyrosyl-DNA phosphodiesterase 1): Potency 1.6789 uM; Potency 2.9855 uM; Potency 20.5962 uM
- WRN (WRN RecQ like helicase): Potency 17.7828 uM
- YWHAG (tyrosine 3-monooxygenase/tryptophan 5-monooxygenase activation protein gamma)
